# Lung-intermediate monocyte

Organism: Homo sapiens
Source: Harmonizome dataset Tabula Sapiens Gene-Cell Associations
Set type: cell type
Association: gene-cell type associations by differential expression of gene across cell types
Measurement: gene expression by RNA-seq

intermediate monocyte from lung associated with CL_0002393 (Tabula Sapiens)

Genes (100):
C5AR2, FGL2, ADGRE2, COTL1, AIF1, CD300E, TAS2R60, SECTM1, AP1S2, MS4A6A, CTSS, STXBP2, UCP2, LRRC25, RNF144B, SLC11A1, RNASE6, LILRB2, SH3BGRL3, TMEM170B, IL15, HMOX1, MYD88, TNFRSF1B, NAAA,
SULT1A1, ABI3, NAIP, CLEC7A, FCER1G, CPPED1, PYCARD, GPBAR1, TIPE2, ARRB2, SLC7A7, SIGLEC10, MYO1G, FGR, CYBB, DOK2, CLEC4E, CASP1, GNGT2, CASP5, SH3BP2, THEMIS2, STAC3, ITGAM, RIN3,
HCLS1, PLXNC1, IRAK3, EHBP1L1, MPEG1, ATG16L2, CD163, NUP214, TYROBP, MAP3K7CL, NUDT16, NPL, NAGA, TBXAS1, RNF141, GCA, CARD16, ADCY7, SPI1, CD1D, RNASE2, MYO1F, MTSS1, PIK3AP1, UBXN11,
TNFSF13B, CD302, CHST15, S100A4, NOD2, FCN1, ZEB2, PLB1, RXRA, NFAM1, ASGR1, IRF5, NCKAP1L, DMXL2, PRAM1, GLIPR2, LYN, NCF2, TTYH2, SH2B3, POU2F2, LAIR1, CACNA2D4, P2RY13, LGALS9
